Compound: argatroban
Species: Homo sapiens
Database: DSigDB
Evidence: PubChem bioassay activity

Targets (1):
- DRD3 (dopamine receptor D3)
